Organism: Homo sapiens
Source: Harmonizome dataset HPO Gene-Disease Associations
Set type: phenotype
Association: gene-phenotype associations by mapping disease genes to disease phenotypes
Measurement: association by data aggregation

Genes (39):
BCR, LBR, MPST, EFNB1, NSUN2, RBBP8, CUL4B, CEP152, CANT1, CILK1, NBAS, VPS13B, COX7B, ATRIP, LTBP4, CRKL, FNBP4, SLC26A2, ESCO2, HERC2, MBD5, SALL4, TBX2, ARID1B, FLNA,
MAPK1, PCNT, ROR2, SMOC1, LIG4, EZH2, PIK3CA, NSD1, SMARCA2, TBX4, CPAP, B3GAT3, ATR, FLNB

Gene list: sandal gap
A widely spaced gap between the first toe (the great toe) and the second toe. (Human Phenotype Ontology, HP_0001852)
Link: http://compbio.charite.de/hpoweb/showterm?id=HP:0001852
